TRA2B
Homo sapiens, Harmonizome dataset Pathway Commons Protein-Protein Interactions

transformer 2 beta homolog (Drosophila). This gene encodes a nuclear protein which functions as sequence-specific serine/arginine splicing factor which plays a role in mRNA processing, splicing patterns, and gene expression. Alternative splicing results in multiple transcript variants. [provided by RefSeq, Aug 2011] (NCBI Entrez Gene Database, 6434)

Link: http://www.ncbi.nlm.nih.gov/gene/6434
Set type: interacting protein
Association: protein-protein associations from low-throughput or high-throughput protein-protein interaction data
Measurement: association by data aggregation

Genes (551):
A1CF, ACIN1, ACLY, ADD1, ADD3, AIMP1, AIMP2, ALKBH5, ALYREF, ANKRD30B, API5, AQR, ASF1A, ASPH, ATIC, AUH, BANF1, BARD1, BCAS2, BCLAF1, BPIFC, BUD23, BYSL, C19orf53, C1QBP,
CALD1, CAMSAP3, CAND1, CAPRIN1, CASC3, CCAR1, CCDC88C, CCDC9, CDC40, CDC5L, CDK6, CEBPA, CHCHD1, CHTOP, CIRBP, CLK3, CLPX, COBLL1, COPS5, CPSF1, CPSF2, CPSF6, CPSF7, CRNKL1, CSDE1,
CSNK2A1, CTNND1, CUL1, CUL2, CUL3, CUL5, CWC15, CWC22, CWF19L1, DARS1, DAZAP1, DBR1, DCXR, DDX1, DDX17, DDX18, DDX21, DDX28, DDX39A, DDX39B, DDX3X, DDX3Y, DDX42, DDX5, DDX54,
DDX6, DECR1, DECR2, DHRS2, DHX15, DHX30, DHX8, DHX9, DIS3, DKC1, DNAJA1, DNAJC9, DPY30, DRG1, DTYMK, DUS3L, EED, EEF1E1, EFTUD2, EHHADH, EIF2S1, EIF2S2, EIF2S3, EIF3A, EIF3C,
EIF3E, EIF3F, EIF4A3, EIF4B, EIF4G1, EIF4H, ELAVL1, EMG1, EML4, EPB41L2, EPB41L5, EPRS1, ERH, ERI1, EWSR1, EXOSC4, EXOSC5, EXOSC6, EXOSC7, EXOSC9, FAF2, FAM120A, FASTKD2, FBL, FEN1,
FKBP5, FLNA, FMR1, FN1, FUBP1, FUBP3, FUS, FXR1, FYTTD1, G3BP1, G3BP2, GAR1, GCN1, GEMIN5, GPATCH8, GTF2B, GTF2E2, GTF2I, GUF1, H1-0, H1-2, H1-4, H2AC1, H2AC7, H2BC7,
H3-3A, H3-4, H4C6, HDLBP, HEXIM1, HEXIM2, HINFP, HIPK3, HKDC1, HMGB1, HMGB2, HMGB3, HNRNPA0, HNRNPA1, HNRNPA2B1, HNRNPA3, HNRNPAB, HNRNPC, HNRNPD, HNRNPDL, HNRNPF, HNRNPH1, HNRNPH2, HNRNPH3, HNRNPK,
HNRNPL, HNRNPLL, HNRNPM, HNRNPR, HNRNPU, HNRNPUL2, HSCB, HSD17B8, HSDL2, HSPA1B, HSPA8, HSPA9, IARS1, IGF2BP1, IGF2BP2, IGF2BP3, IK, ILF2, ILF3, INTS3, IVNS1ABP, KARS1, KHDRBS1, KHSRP, KPNA1,
KPNB1, KRT1, KRT14, KRT16, KRT9, LAD1, LARP1, LARP7, LARS1, LBR, LDHA, LIG3, LRPPRC, LRRC1, LRRC59, LSM1, LSM14A, LSM14B, LSM2, LSM3, LSM6, LSM7, LUC7L, LUC7L2, LUM,
LYZ, MAGOH, MAGOHB, MAP4, MARCKS, MARCKSL1, MARK2, MARS1, MATR3, MCM3, MCM5, MGME1, MICU1, MOGS, MPG, MPHOSPH10, MRPL12, MRPL16, MRPL18, MRPL24, MRPL43, MRPL47, MRPS22, MRPS23, MRPS26,
MRPS34, MRPS35, MRPS7, MRPS9, MSH2, MSH6, MTDH, MTHFD1, MTHFD1L, MTREX, NAA38, NELFB, NELFE, NFATC2IP, NFIA, NGFR, NMT1, NOA1, NOB1, NOLC1, NONO, NOP2, NOP56, NOP58, NOP9,
NPLOC4, NPM1, NSUN2, NUCLEOLIN, NUDT21, NXF1, PABPC1, PABPC4, PABPN1, PARP1, PAXIP1, PBXIP1, PCBP1, PCBP2, PCBP3, PDF, PECR, PEG10, PEG3, PES1, PGAM5, PLK1, PLRG1, PNN, POLD1,
POLDIP3, POLR1C, POLR2E, POLR2H, POLR3A, POLR3C, POLR3D, POLR3E, POLRMT, POP1, POP5, POU5F1, PPIE, PPP1CA, PPP1R10, PPP4R2, PRKDC, PRMT1, PRP4K, PRPF19, PRPF31, PRPF8, PRRC2A, PSIP1, PSME3,
PSPC1, PTBP1, PTBP3, PTCD1, PTCD3, PTRH2, PUF60, PUS7, PYM1, QARS, QKI, RACK1, RALY, RAN, RARS1, RBBP6, RBM10, RBM12, RBM14, RBM15, RBM19, RBM22, RBM27, RBM3, RBM39,
RBM42, RBM8A, RBMS2, RBMX, RBMXL2, RBMY1A1, RECQL, RFC1, RFC4, RNASEH1, RNMT, RNPS1, RPA1, RPL10, RPL13, RPL13A, RPL15, RPL17, RPL18, RPL19, RPL21, RPL22, RPL23, RPL23A, RPL24,
RPL26, RPL26L1, RPL27A, RPL28, RPL3, RPL31, RPL35, RPL36A, RPL38, RPL4, RPL5, RPL6, RPL7, RPL7A, RPL8, RPP30, RPS10, RPS11, RPS12, RPS13, RPS14, RPS15A, RPS17, RPS18, RPS2,
RPS23, RPS24, RPS25, RPS26, RPS27, RPS28, RPS29, RPS3, RPS3A, RPS4X, RPS4Y1, RPS4Y2, RPS6, RPS7, RPS8, RPS9, RRP12, RSL1D1, RTCA, RTCB, RTRAF, S100A9, SAFB, SAP18, SART1,
SCAF1, SCRIB, SDAD1, SEPTIN2, SEPTIN7, SERBP1, SF1, SF3A1, SF3A2, SF3A3, SF3B1, SF3B2, SF3B3, SFPQ, SGPL1, SHMT2, SLC25A5, SLIRP, SMARCAL1, SMARCC1, SMU1, SND1, SNRNP200, SNRNP40, SNRNP70,
SNRPA1, SNRPB, SNRPB2, SNRPD1, SNRPD2, SNRPD3, SNU13, SNW1, SON, SPATS2L, SREK1, SRP14, SRP9, SRPK1, SRPK2, SRPK3, SRRM1, SRRM2, SRRT, SRSF1, SRSF10, SRSF11, SRSF12, SRSF2, SRSF3,
SRSF4, SRSF5, SRSF6, SRSF7, SRSF8, SRSF9, SSB, SSBP1, SSRP1, STRAP, SUB1, SUMO2, SUMO3, SUPT16H, SUPT5H, SYNCRIP, TADA2A, TAF15, TARDBP, TBL2, TFAM, TFPI, THRAP3, TIA1, TIAL1,
TMEM214, TNPO3, TOX4, TP53, TRA2A, TRIM25, TRIM28, TRMT112, TRMT6, TRMT61A, TRUB2, TSLIG2, TSLIG3A, TSLIG3B, TUBA1B, TUBB, U2AF1, U2AF2, UBAP2L, UBC, USP10, USP39, USP7, USP9X, VIM,
XAB2, XRCC1, XRCC5, XRCC6, XRN2, YARS2, YBX1, YBX3, YTHDC1, YTHDF1, YTHDF2, YTHDF3, YWHAE, YWHAG, YWHAZ, ZC2HC1A, ZC3H11A, ZC3H13, ZC3H14, ZC3H15, ZC3H4, ZC3HAV1, ZFR, ZNF326, ZNF787,
ZRANB2
